Disease: thrombophilia due to protein C deficiency, autosomal dominant
Species: Homo sapiens
Database: GenCC gene-disease validity submissions
Identifier: MONDO:0008316

Genes (1):
- PROC (protein C, inactivator of coagulation factors Va and VIIIa): definitive (autosomal dominant, Ambry Genetics); strong (autosomal dominant, Genomics England PanelApp); strong (autosomal dominant, Labcorp Genetics (formerly Invitae)) PMID:9065991 PMID:9746774; strong (autosomal dominant, PanelApp Australia) PMID:22545135 PMID:30925296
